pontocerebellar hypoplasia type 2A
Xenopus tropicalis, Alliance of Genome Resources disease annotations

A severe pontocerebellar hypoplasia that is characterized by progressive microcephaly, chorea, epilepsy and hyperreflexia, has material basis in autosomal recessive inheritance of mutation in the TSEN54 gene.

Identifier: DOID:0060267
Synonyms: PCH2A; pontocerebellar hypoplasia with progressive cerebral atrophy; Volendam neurodegenerative disease
Parent terms: is a autosomal recessive disease; is a pontocerebellar hypoplasia type 2
Evidence codes: IEA electronic annotation

Associated genes (1):
- tsen54 (tRNA splicing endonuclease subunit 54): implicated via orthology, IEA based on TSEN54 (Hsa)
